microRNA set: Highly expressed in Macrophage alveolar
Species: Homo sapiens
Database: miEAA, Cellular miRNAome Highly expressed mature

microRNAs (12):
hsa-let-7a-5p, hsa-let-7b-5p, hsa-let-7f-5p, hsa-miR-146b-5p, hsa-miR-181a-5p, hsa-miR-191-5p, hsa-miR-22-3p, hsa-miR-26a-5p, hsa-miR-30a-5p, hsa-miR-378a-3p, hsa-miR-423-3p, hsa-miR-92a-3p
